# hypothalamus vascular element

Organism: Mus musculus
Source: Alliance of Genome Resources curated wild-type expression
Aspect: anatomical structure

Genes expressed here (1):
- Pecam1 (platelet/endothelial cell adhesion molecule 1): (TS23, immunohistochemistry) PMID:21282641

Identifier: EMAPA:35422
Parent terms: is a diencephalon vascular element; part of hypothalamus
